# TG(18:0/18:1(11Z)/20:4(8Z,11Z,14Z,17Z))

Organism: Homo sapiens
Source: Harmonizome dataset HMDB Metabolites of Enzymes
Set type: metabolite
Association: protein-metabolite associations by manual literature curation
Measurement: association by literature curation

Genes (34):
- PNLIPRP2 (pancreatic lipase related protein 2 (gene/pseudogene))
- CPT1B (carnitine palmitoyltransferase 1B)
- MGLL (monoglyceride lipase)
- APOC3 (apolipoprotein C3)
- MTTP (microsomal triglyceride transfer protein)
- APOA4 (apolipoprotein A4)
- PNPLA4 (patatin like domain 4, phospholipase and triacylglycerol lipase)
- LIPC (lipase C, hepatic type)
- APOA5 (apolipoprotein A5)
- APOE (apolipoprotein E)
- SLC27A1 (solute carrier family 27 member 1)
- PNLIPRP1 (pancreatic lipase related protein 1)
- LPL (lipoprotein lipase)
- MOGAT3 (monoacylglycerol O-acyltransferase 3)
- DGAT1 (diacylglycerol O-acyltransferase 1)
- MOGAT2 (monoacylglycerol O-acyltransferase 2)
- CEL (carboxyl ester lipase)
- P4HB (prolyl 4-hydroxylase subunit beta)
- APOA1 (apolipoprotein A1)
- CPT2 (carnitine palmitoyltransferase 2)
- LIPF (lipase F, gastric type)
- PLB1 (phospholipase B1)
- PNPLA3 (patatin like domain 3, 1-acylglycerol-3-phosphate O-acyltransferase)
- LIPA (lipase A, lysosomal acid type)
- CES1 (carboxylesterase 1)
- DGAT2 (diacylglycerol O-acyltransferase 2)
- MOGAT1 (monoacylglycerol O-acyltransferase 1)
- LIPG (lipase G, endothelial type)
- PNLIP (pancreatic lipase)
- CPT1A (carnitine palmitoyltransferase 1A)
- CETP (cholesteryl ester transfer protein)
- CD36 (CD36 molecule (CD36 blood group))
- LIPE (lipase E, hormone sensitive type)
- APOB (apolipoprotein B)

Link: http://www.hmdb.ca/metabolites/HMDB44933
